Organism: Homo sapiens
Source: Harmonizome dataset HPO Gene-Disease Associations
Set type: phenotype
Association: gene-phenotype associations by mapping disease genes to disease phenotypes
Measurement: association by data aggregation

Genes (6):
BMPR2, CACNA1D, NOTCH1, SGCG, STAMBP, VPS33B

Gene list: right ventricular hypertrophy
In this case the right ventricle is more muscular than normal, causing a characteristic boot-shaped (coeur-en-sabot) appearance as seen on anterior- posterior chest x-rays. Right ventricular hypertrophy is commonly associated with any form of right ventricular outflow obstruction or pulmonary hypertension, which may in turn owe its origin to left-sided disease. The echocardiographic signs are thickening of the anterior right ventricular wall and the septum. Cavity size is usually normal, or slightly enlarged. In many cases there is associated volume overload present due to tricuspid regurgitation, in the absence of this, septal motion is normal. (Human Phenotype Ontology, HP_0001667)
Link: http://compbio.charite.de/hpoweb/showterm?id=HP:0001667
